stereocilia tip-link density
Bos taurus, Gene Ontology annotations

An electron-dense plaque at either end of a stereocilia tip link that provides the anchor in the stereocilia membrane.

Identifier: GO:1990427
Parent terms: is a cellular anatomical structure; part of stereocilia tip link; part of cell projection
Aspect: cellular component
Evidence codes: IEA electronic annotation

Genes annotated directly (1):
- DIAPH3 (diaphanous related formin 3): is active in, IEA
